# TIGD7 (tigger transposable element derived 7)

Organism: Homo sapiens
Source: ChEA3 tissue library, lymphatic
Content: genes co-expressed with the factor in samples of this tissue

Co-expressed genes (300):
NPIPA7, MTHFSD, LRRC39, GTF2IP14, WFIKKN1, SOHLH2, CAPN14, ELMOD2, ZNF224, DYNLT2, HARS2, MEAF6, TMEM79, YJU2B, RAB40C, GTF2H2C_2, PRR22, ABCA11P, GDF9, ESCO1, RBM45, C6orf52, IP6K2, FAM111A, ABHD10,
RP4-800G7.3, TAF7, CYSRT1, EME2, POLI, PRSS53, TSNAXIP1, SLC22A16, PRPF39, PRKAA1, NAT2, CFAP144P1, RP11-835E18.4, HSD17B7P2, BNIP3P8, ZNF84, RABL2A, ZNF248, C11orf71, BEST4, RP3-405J10.5, PGBD2, SCOCP1, RP4-635E18.9, ETAA1,
ATP6V1E2, GIN1, USP43, MTERF2, PPP3CA, DDX55, CH17-258A22.4, RP11-643G16.3, TTC12, ITPKA, RP11-241F15.10, TRMT13, NOXRED1, AC112229.1, RPL9P29, TSPYL1, ZNF418, PJVK, MICU2, GTPBP3, TLCD1, CTD-2666L21.2, SVIP, ZGLP1, PRKACB,
CALML6, MBLAC2, RP11-173M1.5, KYAT1, APBB3, ZNF354A, EIF4HP2, NDUFAF7, CC2D1B, NOXA1, ZNF181, GFM2, MIGA2, ANKS3, TAFA4, CMTR2, PRORSD1P, RLN1, OTUD6B, SKP1P1, FYRD1, AGL, SELENOI, DBT, ONECUT3,
ORMDL1, ZNF880, LRRC46, DDX53, MTERF3, WASH2P, AC011290.5, MTRF1, RP5-850E9.3, RP13-104F24.3, MTND4P20, CREB3L4, SMPD2, SHLD3, ZCCHC8, RLN2, MZF1, ZNF132, GORAB, RP11-697E2.12, CENPT, ANKRD24, CLDN9, ZNF671, THOC1,
PIERCE1, ABCA17P, IGFALS, POLR3F, ERMARD, CFAP418, ZNF138, ZNF30, CDH12P2, GS1-124K5.2, ZNF547, RP11-192M23.1, TFAMP1, PLEKHB1, BDP1, GTF2H2, RP11-163O19.8, ZNF749, PLAC8L1, ZC3H12A, HNRNPA1P16, SLC6A3, ENTPD6, PACC1, MICAL1,
HOXB13, MRPL1, CFAP276, ANKRD13C, ODR4, IDUA, FAM86MP, MTRES1, THUMPD1, SRSF6, STK36, PLPP6, NKPD1, RP1-39G22.4, COG4, UCN, HMGB3P9, CLEC18B, TBC1D3K, RP11-1236K1.8, E4F1, ARMCX5, RP11-110I1.5, MAGEE1, PTER,
ALOX12, PLPP5, LYSET, WDR73, RAB6C, POC5, C9orf43, YY2, PIGH, SCRT1, NUFIP1, FASN, ZDHHC6, ZNF432, TBC1D3L, TMEFF2, SIRT4, RP11-290P14.2, SECISBP2L, OR52N4, ALG6, FOXD4L5, LUC7L, SPOUT1, DND1P1,
PNKP, RP11-26J3.4, SHROOM2P1, MIA3, MAGEA3, SNX18P25, GTF2H2B, DPH7, TTC14, ANKRD13C-DT, RP11-810K23.9, ZNF317, CCDC121, METTL26, PCP2, RDH11, IRX3, MAGEA2, KCNJ16, STEAP2, FOXA1, FAAH, AC133551.1, GARIN1A, FANCF,
GRK1, RP11-810K23.10, GAGE12F, GAGE12G, LIN37, MFN1, DZIP3, MAPK8IP3, GPR158, NAP1L2, GTF2E1, DRG2, SLC22A5, TP53TG3F, PRMT6, ERCC3, NME7, ZNF396, PLGRKT, MAGEA12, TLCD4-RWDD3, EPHA6, ANAPC5, CXXC1P1, VDAC2P1,
CAPS, PPIL2, RP11-744O11.2, ZNF287, KRTAP5-1, SYCE1L, ANKK1, ZBBX, PRMT7, CCDC137, UBE2FP3, EFL1P2, CEP44, BBS4, RP11-296O14.1, KIFC2, TMEM218, AP5Z1, HMGB3P24, FOXD4, ARL14, NPIPA1, ALG1L13P, GRIN3B, TIGD6,
VPS33B, ARRDC1, FAN1, NUDT12, GOLGA8B, MAPDA, CARS1P2, LRRC14, MRPS25, EEF1B2P8, HTR2C, SOCS5P4, TFAM, TMEM80, MPHOSPH6, KCNAB3, RP11-498E11.2, FCHO1, MAFK, IGHV1OR15-6, MME, BTBD10P2, RNF224, AC142525.1, VCY
